# GI254023X

Organism: Homo sapiens
Source: Probes & Drugs

Targets (6):
- ADAM17 (ADAM metallopeptidase domain 17): inhibitor; biochemical pActivity 6.07; cellular pActivity 5.0
- MMP14 (matrix metallopeptidase 14): biochemical pActivity 7.06
- ADAM10 (ADAM metallopeptidase domain 10): inhibitor; biochemical pActivity 5.28; cellular pActivity 5.23
- MMP1 (matrix metallopeptidase 1): biochemical pActivity 6.9
- MMP9 (matrix metallopeptidase 9): biochemical pActivity 8.29
- MMP2 (matrix metallopeptidase 2): biochemical pActivity 8.68
